microRNA set: negative regulation of hydrogen peroxide-induced neuron death (GO:1903208)
Species: Homo sapiens
Database: miEAA, GO Annotations indirect mature

microRNAs (65):
hsa-miR-26b-5p, hsa-miR-4328, hsa-miR-194-5p, hsa-miR-638, hsa-miR-324-3p, hsa-miR-29b-3p, hsa-miR-98-5p, hsa-miR-3154, hsa-miR-19b-1-5p, hsa-miR-6728-3p, hsa-miR-877-5p, hsa-miR-23b-3p, hsa-miR-4659b-5p, hsa-let-7c-5p, hsa-miR-1180-3p, hsa-miR-124-3p, hsa-miR-106a-5p, hsa-miR-6819-3p, hsa-miR-654-3p, hsa-miR-20a-3p, hsa-miR-132-3p, hsa-miR-34a-5p, hsa-miR-6806-5p, hsa-miR-4777-3p, hsa-miR-222-3p,
hsa-miR-3929, hsa-miR-6877-3p, hsa-miR-203a-3p, hsa-miR-575, hsa-miR-5196-5p, hsa-miR-5590-5p, hsa-miR-5701, hsa-miR-92b-3p, hsa-miR-183-5p, hsa-miR-19b-2-5p, hsa-miR-744-5p, hsa-miR-196b-5p, hsa-miR-7515, hsa-miR-10b-5p, hsa-miR-3674, hsa-miR-4438, hsa-miR-30c-2-3p, hsa-miR-4676-5p, hsa-miR-296-3p, hsa-miR-4747-5p, hsa-miR-4776-3p, hsa-miR-19a-5p, hsa-miR-135b-3p, hsa-miR-1226-3p, hsa-miR-9500,
hsa-miR-671-5p, hsa-miR-18a-5p, hsa-miR-186-5p, hsa-miR-19a-3p, hsa-miR-503-3p, hsa-miR-196b-3p, hsa-miR-6079, hsa-miR-324-5p, hsa-miR-4478, hsa-miR-2052, hsa-miR-6828-5p, hsa-miR-92a-3p, hsa-miR-369-5p, hsa-miR-4659a-5p, hsa-miR-5680
